# endothelial to hematopoietic transition

Organism: Mus musculus
Source: Gene Ontology annotations
Aspect: biological process
Evidence codes: IEP expression pattern; ISS sequence or structural similarity

The generation of hematopoietic stem cells from hemogenic endothelial cells by a process that includes tight-junction dissolution and loss of cell polarity followed by delamination from the endothelium.

Genes annotated directly (3):
- Mettl3 (methyltransferase 3, N6-adenosine-methyltransferase complex catalytic subunit): involved in, ISS
- Spi1 (Spi-1 proto-oncogene): involved in, IEP (happens during embryo development) PMID:25252941
- Ythdf2 (YTH N6-methyladenosine RNA binding protein 2): involved in, ISS

Identifier: GO:0098508
Parent terms: is a cell morphogenesis; is a delamination
